Organism: Homo sapiens
Source: Enrichr library DisGeNET
Set type: genes associated with a disease
Resource: https://www.disgenet.org

Genes (131):
PLCB1, EDNRB, AR, ARCN1, TXN, SGCD, HRAS, NTRK1, B3GAT1, REN, MIF, AGT, CREBBP, EP300, GSN, NFIX, LTB, NOS3, ABCC8, ADRB3, MPZ, TERC, PTGS1, NR3C1, IDUA,
RETN, FABP4, SP140, DCTN3, EDNRA, GDNF, PER1, OSM, GPT, PPARGC1B, IRF1, RNASE2, SMAD7, GPD1, MIR664A, LEP, CHP1, HTR2A, ADIPOQ, SKI, HSPA1B, TAC1, CAPN10, TACR1, HSPA4,
FFAR4, XPR1, DYNC1H1, CDH4, CYBA, CHGA, DECR1, MIR130A, ATM, MMP1, IDS, AGTR1, ABCC11, CYP2D6, SLC33A1, IRS1, TLR2, STAT3, TNF, NGF, CD40LG, PLEK, ACE, S100A8, IL1R2,
ALDOA, TIMP1, CRP, HSPA1A, NOS1, SMCO2, LOC107987479, IGF1, TSPAN18, PHB2, CD160, KCNMB1, MEOX2, APOE, HP, MMP2, IL6, RNMT, MMP9, LPL, PTGS2, SESN2, SULT1A3, NANOS1, TFF3,
PTGER3, MET, FOXP3, BGLAP, ALOX5, CLOCK, SULT1E1, TRPV4, EDN1, FAT1, SERPINE1, MC4R, HAL, LEPR, VCAM1, GABBR1, CXCL8, IL18, MT-CO1, PGR-AS1, NPR2, AHDC1, SLC6A4, EPO, VEGFA,
NRG1, FGFR3, CCL2, DMP1, LPAR1, F2R

Gene list: Sleep Apnea, Obstructive
